# cell junction

Organism: Drosophila melanogaster
Source: FlyBase phenotype annotations (phenotypic class, or the anatomical structure affected)

Genes whose perturbation gives this phenotype (1):
- cno (canoe): cno<ΔRA> (embryonic stage) PMID:37163320
